response to lead ion (GO:0010288)
Rattus norvegicus, miEAA, GO Annotations indirect mature

microRNAs (6):
rno-miR-132-3p rno-miR-195-5p rno-miR-210-3p rno-miR-30a-5p rno-miR-338-3p rno-miR-98-5p
